Lung_not_cancer_Bhattacharya09_19genes
Homo sapiens, GeneSigDB

Table 4. Correlation in expression patterns between microarray and qPCR data

Tissue: Lung not cancer
Study organism: Human
Platform: affy_U133Plus2
Source paper: PMID 18849563, Table41

Genes (16):
DAAM1, QKI, SERPINB9, IREB2, KIT, CYYR1, HIF3A, KITLG, AMIGO2, HPGD, KLF8, SEMA6D, ZNF207, C1QTNF7, MRPS25, RUNX1T1
